# primary ovarian insufficiency

Organism: Xenopus tropicalis
Source: Alliance of Genome Resources disease annotations
Evidence codes: IEA electronic annotation

An ovarian disease where ovaries do not produce estrogen despite high levels of circulating gonadotropins in women under 40.

Associated genes (46):
- usp36 (ubiquitin specific peptidase 36): implicated via orthology, IEA based on scny (Dme)
- usp42l (ubiquitin carboxyl-terminal hydrolase 42-like): implicated via orthology, IEA based on scny (Dme)
- piwil1 (piwi-like RNA-mediated gene silencing 1): implicated via orthology, IEA based on piwi (Dme)
- diaph2 (diaphanous related formin 2): implicated via orthology, IEA based on DIAPH2 (Hsa)
- exosc10 (exosome component 10): implicated via orthology, IEA based on Exosc10 (Mmu)
- mga (MGA, MAX dimerization protein): implicated via orthology, IEA based on MGA (Hsa)
- fanca (FA complementation group A): implicated via orthology, IEA based on FANCA (Hsa)
- piwil4 (piwi-like RNA-mediated gene silencing 4): implicated via orthology, IEA based on piwi (Dme)
- spata22 (spermatogenesis associated 22): implicated via orthology, IEA based on SPATA22 (Hsa)
- abcc4 (ATP binding cassette subfamily C member 4): implicated via orthology, IEA based on Cftr (Dme)
- piwil3 (piwi-like RNA-mediated gene silencing 3): implicated via orthology, IEA based on piwi (Dme)
- npm2 (nucleophosmin/nucleoplasmin 2): implicated via orthology, IEA based on Nlp (Dme)
- msh6 (mutS homolog 6): implicated via orthology, IEA based on MSH6 (Sce)
- xpo5.2 (exportin 5, gene 2): implicated via orthology, IEA based on XPO5 (Hsa)
- ctbp2 (C-terminal binding protein 2): implicated via orthology, IEA based on CtBP (Dme)
- wdr33 (WD repeat domain 33): implicated via orthology, IEA based on Wdr33 (Dme)
- exo1 (exonuclease 1): implicated via orthology, IEA based on EXO1 (Sce)
- kash5 (KASH domain containing 5): implicated via orthology, IEA based on KASH5 (Hsa)
- rad51 (RAD51 recombinase): implicated via orthology, IEA based on RAD51 (Sce)
- mlh1 (mutL homolog 1): implicated via orthology, IEA based on MLH1 (Sce)
- usp42 (ubiquitin specific peptidase 42): implicated via orthology, IEA based on scny (Dme)
- ctbp2l (C-terminal binding protein 2 like): implicated via orthology, IEA based on CtBP (Dme)
- tp63 (tumor protein p63): implicated via orthology, IEA based on TP63 (Hsa)
- msh5 (mutS homolog 5): implicated via orthology, IEA based on MSH5 (Sce)
- polg (polymerase (DNA) gamma, catalytic subunit): implicated via orthology, IEA based on POLG (Hsa)
- vcp (valosin containing protein): implicated via orthology, IEA based on TER94 (Dme)
- dis3 (DIS3 homolog, exosome endoribonuclease and 3'-5' exoribonuclease): implicated via orthology, IEA based on DIS3 (Hsa), DIS3 (Sce), Dis3 (Dme)
- mov10l1 (Mov10 like RNA helicase 1): implicated via orthology, IEA based on armi (Dme)
- kmt2d (lysine methyltransferase 2D): implicated via orthology, IEA based on trr (Dme)
- bmp15 (bone morphogenetic protein 15): implicated via orthology, IEA based on BMP15 (Hsa)
- bbs9 (Bardet-Biedl syndrome 9): implicated via orthology, IEA based on BBS9 (Hsa)
- ctbp1 (C-terminal binding protein 1): implicated via orthology, IEA based on CtBP (Dme)
- mrps22 (mitochondrial ribosomal protein S22): implicated via orthology, IEA based on mRpS22 (Dme)
- LOC100486598 (exportin-5): implicated via orthology, IEA based on XPO5 (Hsa)
- XB5867546 (nucleoplasmin ATPase-like): implicated via orthology, IEA based on Nlp (Dme)
- meiob (meiosis specific with OB domains): implicated via orthology, IEA based on MEIOB (Hsa)
- sycp2l (synaptonemal complex protein 2 like): implicated via orthology, IEA based on SYCP2L (Hsa)
- polr3h (polymerase (RNA) III (DNA directed) polypeptide H (22.9kD)): implicated via orthology, IEA based on Polr3h (Mmu)
- npm3 (nucleophosmin/nucleoplasmin 3): implicated via orthology, IEA based on Nlp (Dme)
- xpo5 (exportin 5): implicated via orthology, IEA based on XPO5 (Hsa)
- fancf (FA complementation group F): implicated via orthology, IEA based on Fancf (Mmu)
- helq (helicase, POLQ like): implicated via orthology, IEA based on Helq (Mmu)
- npm1 (nucleophosmin (nucleolar phosphoprotein B23, numatrin)): implicated via orthology, IEA based on Nlp (Dme)
- rnf111 (ring finger protein 111): implicated via orthology, IEA based on Rnf111 (Mmu)
- msh2 (mutS homolog 2): implicated via orthology, IEA based on MSH2 (Sce)
- msh4 (mutS homolog 4): implicated via orthology, IEA based on MSH4 (Hsa)

Further genes annotated to more specific terms (17):
- ercc6 (excision repair cross-complementation group 6)
- hfm1 (HFM1, ATP-dependent DNA helicase homolog)
- stag3 (STAG3 cohesin complex component)
- fmr1 (fragile X messenger ribonucleoprotein 1)
- nr5a1 (nuclear receptor subfamily 5 group A member 1)
- pof1b (POF1B, actin binding protein)
- figla (folliculogenesis specific bHLH transcription factor)
- bnc1 (basonuclin zinc finger protein 1)
- syce1 (synaptonemal complex central element protein 1)
- xrcc2 (DNA repair protein XRCC2-like)
- mcm8 (minichromosome maintenance 8 homologous recombination repair factor)
- six6os1 (six6 opposite strand transcript 1)
- nobox (NOBOX oogenesis homeobox)
- gdf9 (growth differentiation factor 9)
- fancm (FA complementation group M)
- foxl2 (forkhead box L2)
- hsf2bp (heat shock transcription factor 2 binding protein)

Identifier: DOID:5426
Synonyms: gonadotropin resistant ovary syndrome; INHERITED PRIMARY OVARIAN FAILURE; POF; premature ovarian failure; premature ovarian insufficiency; resistant ovary syndrome
Parent terms: is a Primary Ovarian Failure
Child terms with annotated genes: primary ovarian insufficiency 1 (1); primary ovarian insufficiency 2A (1); primary ovarian insufficiency 2B (1); primary ovarian insufficiency 3 (1); primary ovarian insufficiency 5 (1); primary ovarian insufficiency 6 (1); primary ovarian insufficiency 7 (1); primary ovarian insufficiency 8 (1); primary ovarian insufficiency 9 (1); primary ovarian insufficiency 10 (1); primary ovarian insufficiency 11 (1); primary ovarian insufficiency 12 (1); primary ovarian insufficiency 13 (1); primary ovarian insufficiency 14 (1); primary ovarian insufficiency 15 (1); primary ovarian insufficiency 16 (1); primary ovarian insufficiency 17 (1); primary ovarian insufficiency 18 (1); primary ovarian insufficiency 19 (1)
